Phenotype: Shoulder dimple
Species: Homo sapiens
Database: Human Phenotype Ontology gene annotations
Description: A subtype of skin dimples occurring in the shoulder region.
Identifier: HP:0010782
Synonyms: Acromial dimple; Bi-acromial dimples; Shoulder dimples
Parent terms: is a Skin dimple

Genes with this phenotype in their diseases (2):
- GRB10 (growth factor receptor bound protein 10): Silver-Russell syndrome due to maternal uniparental disomy of chromosome 7 (ORPHA:96182, occasional)
- RNU4-2 (RNA, U4 small nuclear 2): neurodevelopmental disorder with hypotonia, brain anomalies, distinctive facies, and absent language (OMIM:620851, 1/10)
